Organism: Danio rerio
Source: Gene Ontology annotations
Aspect: biological process
Evidence codes: ISS sequence or structural similarity

Genes annotated directly (1):
- etfbkmt (electron transfer flavoprotein subunit beta lysine methyltransferase): involved in, ISS

GO term: negative regulation of fatty acid beta-oxidation
Any process that stops, prevents, or reduces the frequency, rate or extent of fatty acid beta-oxidation.
Identifier: GO:0031999
Synonyms: down regulation of fatty acid beta-oxidation; down-regulation of fatty acid beta-oxidation; downregulation of fatty acid beta-oxidation
Parent terms: is a regulation of fatty acid beta-oxidation; is a negative regulation of fatty acid oxidation; is a negative regulation of lipid catabolic process
Regulates: negatively regulates fatty acid beta-oxidation
